Organism: Macaca mulatta
Source: Gene Ontology annotations
Aspect: biological process
Evidence codes: IEA electronic annotation

Genes annotated directly (1):
- DTWD2 (DTW domain containing 2): involved in, IEA

GO term: glycoRNA biosynthetic process
The posttranscriptional addition of a carbohydrate or carbohydrate derivative unit to residues in an RNA molecule. GlycoRNA consists of RNAs modified with secretory N-glycans that are presented on the cell surface.
Identifier: GO:0141217
Synonyms: glycoRNA biosynthesis; RNA glycosylation
Parent terms: is a RNA processing
